regulation of apoptotic process
Mus musculus, miEAA, miRPathDB GO Biological process mature

microRNAs (5):
- mmu-miR-135a-5p
- mmu-miR-135b-5p
- mmu-miR-1a-3p
- mmu-miR-2861
- mmu-miR-654-5p
